Organism: Homo sapiens
Source: Harmonizome dataset DISEASES Text-mining Gene-Disease Association Evidence Scores 2025
Set type: disease
Association: gene-disease associations from automated text-mining of biomedical literature
Measurement: association by text-mining

Genes (28):
- DPF3 (double PHD fingers 3)
- STX17 (syntaxin 17)
- GNA11 (G protein subunit alpha 11)
- GNAQ (G protein subunit alpha q)
- PLPP6 (phospholipid phosphatase 6)
- RACK1 (receptor for activated C kinase 1)
- NRAS (NRAS proto-oncogene, GTPase)
- BRAF (B-Raf proto-oncogene, serine/threonine kinase)
- EIF1AX (eukaryotic translation initiation factor 1A X-linked)
- CYSLTR2 (cysteinyl leukotriene receptor 2)
- PLCB4 (phospholipase C beta 4)
- TYR (tyrosinase)
- MTUS2 (microtubule associated scaffold protein 2)
- GIGYF1 (GRB10 interacting GYF protein 1)
- MITF (melanocyte inducing transcription factor)
- MC1R (melanocortin 1 receptor)
- BCO1 (beta-carotene oxygenase 1)
- NR4A3 (nuclear receptor subfamily 4 group A member 3)
- PVR (PVR cell adhesion molecule)
- LPIN2 (lipin 2)
- ZNF208 (zinc finger protein 208)
- CD274 (CD274 molecule)
- KNSTRN (kinetochore localized astrin (SPAG5) binding protein)
- TMEM38B (transmembrane protein 38B)
- HNRNPK (heterogeneous nuclear ribonucleoprotein K)
- ATP1A4 (ATPase Na+/K+ transporting subunit alpha 4)
- ATP1A2 (ATPase Na+/K+ transporting subunit alpha 2)
- ATP1A1 (ATPase Na+/K+ transporting subunit alpha 1)

Set: Melanomatosis
